Organism: Danio rerio
Source: Gene Ontology annotations
Aspect: biological process
Evidence codes: IBA biological aspect of ancestor; IEA electronic annotation; ISS sequence or structural similarity

Genes annotated directly (9):
- bmi1a (BMI1 proto-oncogene, polycomb ring finger a): involved in, ISS
- bmi1b (BMI1 proto-oncogene, polycomb ring finger b): involved in, ISS
- ezh2 (enhancer of zeste 2 polycomb repressive complex 2 subunit): involved in, ISS
- phf19 (PHD finger protein 19): involved in, IBA
- pphln1 (periphilin 1): involved in, IBA
- smyd5 (SMYD family member 5): involved in, ISS; IBA
- tasor2 (transcription activation suppressor family member 2): involved in, IEA
- tasora (transcription activation suppressor a): involved in, IEA
- tasorb (transcription activation suppressor b): involved in, IEA; IBA

Further genes annotated to more specific terms (49):
- si:ch1073-153i20.5 (si:ch1073-153i20.5)
- mbd1a (methyl-CpG binding domain protein 1a)
- tdrd5 (tudor domain containing 5)
- nsd1a (nuclear receptor binding SET domain protein 1a)
- setdb1a (SET domain bifurcated histone lysine methyltransferase 1a)
- hdac1 (histone deacetylase 1)
- nsd1b (nuclear receptor binding SET domain protein 1b)
- eed (embryonic ectoderm development)
- baz2a (bromodomain adjacent to zinc finger domain, 2A)
- ezh1 (enhancer of zeste 1 polycomb repressive complex 2 subunit)
- hdac8 (histone deacetylase 8)
- smarcad1b (SNF2 related chromatin remodeling ATPase with DExD box 1b)
- h2az2a (H2A.Z variant histone 2a)
- bahd1 (bromo adjacent homology domain containing 1)
- arb2a (ARB2 cotranscriptional regulator A)
- smarca1 (SNF2 related chromatin remodeling ATPase 1)
- kmt5aa (lysine methyltransferase 5Aa)
- suz12a (SUZ12 polycomb repressive complex 2 subunit a)
- znfx1 (zinc finger, NFX1-type containing 1)
- suv39h1b (SUV39H1 histone lysine methyltransferase b)
- cbx3a (chromobox 3a)
- baz2ba (bromodomain adjacent to zinc finger domain, 2Ba)
- mbd1b (methyl-CpG binding domain protein 1b)
- kmt5ab (lysine methyltransferase 5Ab)
- bend3 (BEN domain containing 3)
- h2ax (H2A.X variant histone)
- atf7ip (activating transcription factor 7 interacting protein)
- uhrf1 (ubiquitin-like with PHD and ring finger domains 1)
- tdrd1 (tudor domain containing 1)
- trip12 (thyroid hormone receptor interactor 12)
- cbx1a (chromobox 1a)
- bap1 (BRCA1 associated deubiquitinase 1)
- tdrd3 (tudor domain containing 3)
- piwil1 (piwi-like RNA-mediated gene silencing 1)
- smarca5 (SNF2 related chromatin remodeling ATPase 5)
- setdb1b (SET domain bifurcated histone lysine methyltransferase 1b)
- spty2d1 (SPT2 chromatin protein domain containing 1)
- si:ch73-41e3.7 (si:ch73-41e3.7)
- suz12b (SUZ12 polycomb repressive complex 2 subunit b)
- vrk1 (VRK serine/threonine kinase 1)
- hist1h2a10 (histone cluster 1 H2A family member 10)
- atrx (ATRX chromatin remodeler)
- sirt2 (sirtuin 2 (silent mating type information regulation 2, homolog) 2 (S. cerevisiae))
- dnmt1 (DNA methyltransferase 1)
- smarcad1a (SNF2 related chromatin remodeling ATPase with DExD box 1a)
- suv39h1a (SUV39H1 histone lysine methyltransferase a)
- piwil2 (piwi-like RNA-mediated gene silencing 2)
- rsf1a (remodeling and spacing factor 1a)
- tdrd9 (tudor domain containing 9)

GO term: negative regulation of gene expression, epigenetic
An epigenetic process that silences gene expression at specific genomic regions through chromatin remodeling either by modifying higher order chromatin fiber structure, nucleosomal histones, or the cytosine DNA methylation.
Identifier: GO:0045814
Synonyms: down regulation of gene expression, epigenetic; down-regulation of gene expression, epigenetic; downregulation of gene expression, epigenetic
Parent terms: is a negative regulation of gene expression; is a epigenetic regulation of gene expression
Child terms with annotated genes: heterochromatin formation (49); negative regulation of gene expression via chromosomal CpG island methylation (2)
